blood protein disease
Xenopus tropicalis, Alliance of Genome Resources disease annotations

Hematologic diseases caused by structural or functional defects of BLOOD PROTEINS.

Identifier: DOID:620
Synonyms: blood protein disorder; blood protein disorders
Parent terms: is a hematopoietic system disease
Child terms with annotated genes: sickle cell disease (44); dysgammaglobulinemia (19); protein S deficiency (1); agammaglobulinemia (41); antithrombin III deficiency (1); protein C deficiency (2); Hypoproteinemia (1); Paraproteinemias (136); Hypergammaglobulinemia (11)
Evidence codes: IEA electronic annotation

Associated genes (9):
- a2mb (alpha-2-macroglobulin B): marker via orthology, IEA based on A2m (Rno)
- alb (albumin): implicated via orthology, IEA based on ALB (Hsa), Alb (Rno); IEA based on ALB (Hsa)
- apoa1 (apolipoprotein A-I): implicated via orthology, IEA based on Apoa1 (Rno)
- b2m (beta-2-microglobulin): implicated via orthology, IEA based on B2M (Hsa)
- gh2 (growth hormone 2): implicated via orthology, IEA based on GH1 (Hsa)
- kng1 (kininogen 1): implicated via orthology, IEA based on Kng1 (Rno)
- lipc (lipase C, hepatic type): implicated via orthology, IEA based on Lipc (Rno)
- rps6kb1 (ribosomal protein S6 kinase B1): implicated via orthology, IEA based on Rps6kb1 (Rno)
- XB5857568 (provisional ortholog of apolipoprotein A1): implicated via orthology, IEA based on Apoa1 (Rno)

Further genes annotated to more specific terms (218):
nos3, svep1l, cd40lg, LOC101734099, LOC101730710, tert, cd36, aicda, mhc1-uba13.3, icos, gstt1, maf, mr1l, mhc1-uba13, serpinc1, robo1, irf4, ifnl3, azgp1 (provisional), LOC100494106, apoe, hbg1, gpx3, LOC100494903, LOC100497914,
fgg, aptx, LOC101731511, ercc2, cd86, ccn1, fto, xpo5.2, mhc1-uba16, irf2bp2, serpine1, sod2, LOC100490385, proc, nefh, mhc1-uba15, mhc1-uba12, tp53, spi1, LOC105946938, ada, fcrla, XB5960289, c4bpa.2, mhc1-uba7.4,
dsg2, XB5734592, il6st, cfb, LOC100492134, ephx1, hbe1.2, apob, vegfa, mhc1-uba7.2, ctla4, LOC108646250, apcs.2, irf8, il21r, mhc1-uba1.2, rbp1, pros1, prkcd, hbg2, pon2, faslg, xpo5, kras, fcrlb,
ifnl3.4, cbx7, LOC101735171, hyou1, cxcl9, nfkb2, cd81, notch2, il6r, znf341, tgfb1, dock8, xdh, tnf, stat6, sparc, lig4, mhc2-dab, tyk2, mhc1-uba7.3, ifng, mhc1-uba13.2, dclre1c, LOC100497496, stat3,
LOC100497957, cbl, bcl2l10, LOC100494743, fcgr1, cd79b, mthfr, mhc1-uda, mhc1-uba16.3, pecam1, crp.1, LOC116406860, apcs.3, abcg2, il6, LOC100494132, c3, ms4a1, tyms, igf2r, LOC100494460, ccnd1, exosc2, slc4a1, cfhr5,
tcn2, LOC116410450, cxcl10, lrrc8a, crp.2, mhc1-uba7.5, mbl2, mhc1-uba6, f2, cyp1a1, pik3r1, LOC116406858, cd40, cfh, LOC100495359, cttn, hmox1, ada.2, mhc1-uba7.6, btk, ikzf1, xrcc5, LOC100492966, nfkb1, tnfrsf10b,
nqo1, blnk, ikbkg, mtr, sec61a1, xrcc3, mhc1-uba2.2, LOC100497762, gstm1, nras, nox1, f3, LOC100486598, tnfrsf17, xrcc4, stat3.2, hmbs, hba1, ranbp2, alad, slc39a7, nfkbia, myd88, LOC105946059, LOC101734074,
ung, mhc1-uaa, cd19, LOC100495918, nono, ccnd2, mhc1-uba14, mhc1-uba16.2, vegfb, dis3, tcf3, ace, il4r, XB5769266, ercc1, LOC100490728, LOC100495518, lrba, hbe1, mhc1-uca, met, sel1l, sh3kbp1, eng, gpx1,
il1b, cxcr4, cd79a, hk1, bcl11a, mtrr, cdkn2b, myc, LOC100491968, LOC105948365, tnfrsf11a, il10, gch1, cd36l, mhc1-uba13.4, mhc1-uba5, XB5745823, mhc1-uba4
